Organism: Homo sapiens
Source: ChEA3 tissue library, skin
Content: genes co-expressed with the factor in samples of this tissue

Co-expressed genes (300):
NECTIN1, ZNF185, MICAL2, GPX3, TP63, PMEPA1, WASF2, SEMA4B, CDS1, NDRG1, MAPK13, ESRP1, CELSR1, NHSL3, KDM1B, MTSS1, IL4R, EHF, GALNT3, CRYBG1, BNC1, CDCP1, KCNQ1, GJB2, BAIAP2L1,
ARHGEF34P, ARHGEF5, ESRP2, SPINT2, ZFP36L1, DUSP7, ATP2C2, SEMA3F, RCOR1, ITGB4, PLXNA2, PAX9, S100A14, EDARADD, ST14, KIAA1671, VEGFA, MKNK2, KIAA1217, ETS2, MST1R, EFNB1, ARHGAP27, INAVA, SEMA4A,
PITPNM3, SMURF1, MPZL2, LAD1, MARK1, B3GNT5, SDC1, FLNB, COL17A1, MARK2, CDH1, BTG2, EGFR, NHERF1, SACK1H, PTP4A1, ITGA6, PLEKHG3, RNF128, ITGA3, MAP3K9, SOX7, LAMB3, LIMK2, KLK4,
HBEGF, KRT17P1, PTGFRN, TMEM61, FRMD4B, PAK6, FAM110C, KRT19, MTUS1, UBE2H, AREG, STXBP2, C22orf23, HIVEP1, JUP, P2RY2, SPINT1, UBAP1, GM2A, GJB3, TMEM63B, TNFRSF21, DEF6, ENTPD3, CDH3,
LAMC2, EPHA2, PLCH2, FAT2, MCL1, COL4A6, DSG2, SLC22A23, FERMT1, WASL, ITPR3, JAG1, IRF6, GNA15, AHNAK2, RNF19B, KLF7, UNGP3, KDM7A, TNS4, SFN, MAP7, DDIT4, IER3, DLL1,
FGF11, SPDEF, PTBP3, PPP1R13B, N4BP1, JAG2, CLSTN1, CBLC, YBX3, PPL, ADAM17, ERRFI1, COL7A1, GCLC, ZNF385A, DSG3, DOK7, IL36R, MBD2, MAST4, NET1, CNKSR1, FGD6, CCNI, CAMSAP2,
ATP5MC1P6, PTPRF, ARHGAP32, KCTD11, TUBA4A, MYC, AC013268.3, RPS6KA1, JUNB, CKMT1A, ZFP36, RNF43, ALS2CL, PKP2, CA12, KRT5, AC093162.5, TRIM29, RASSF6, CKMT1B, SEL1L3, STRN, ATF7, KHNYN, ADAM15,
BMAL2, PTPN3, LRRC8A, SOWAHC, MINK1, MYO5C, ZC3H12A, IL18R1, FUT3, MICALL1, MXD1, ATP2A2, CDH26, NLRP3P1, TGFA, CEBPG, CDC50B, LYPD3, ARL4C, STON2, PROSER2, NIPAL4, RAB25, CTNND1, IL1RN,
PPARD, SLC20A2, KDM6B, ANXA3, LNX2, PPP1R13L, CERS6, PCDHAC2, PPP4R1, PIM1, RIOK3, C1orf116, RP11-456N14.6, ADGRG1, KLF13, GRHL3, TCF20, EPB41L4B, HES1, EVPLL, MYO5B, PFKFB3, OTX1, CMTM4, CRYBG2,
SH3BP1, TMPRSS4, KREMEN1, HAS3, B3GNT3, CEACAM6, TMBIM1, SERINC2, EFCAB14, DDR1, DAPP1, CCNG2, PADI1, CLCA2, ST6GALNAC1, PTPRE, BCR, PKP1, EYA2, RBBP8, STRCP1, LRP11, LRRC8C, NDE1, CAPN1,
SPSB1, EEIG1, MFN2, TBL1Y, CTAGE4, FGFBP1, CHST15, MISP, HK2, TACSTD2, FKBP5, TSPAN1, NR1D1, ARHGEF16, MAOA, ADIPOR1, CH507-42P11.8, ITPKC, RP11-17P16.2, SYK, IQGAP1, UPP1, KRT17, WWC1, ITGB6,
SSH3, FAM120A, KIAA0040, CPD, PPTC7, ADGRF4, PTGER4, NCK2, MBD1, TMEM154, PPIP5K1, NKX2-1, DOCK6, ARHGAP21, GSDMC, LPAR5, HIVEP2, TRIM25, ZNF750, TNFRSF10A, SH3TC1, ACVR1B, NCKAP1, WNT7B, SLK

Transcription factor: BHLHE40 (basic helix-loop-helix family member e40)
